E2F6
Homo sapiens, Harmonizome dataset JASPAR Predicted Transcription Factor Targets

E2F transcription factor 6. This gene encodes a member of a family of transcription factors that play a crucial role in the control of the cell cycle. The protein encoded by this gene lacks the transactivation and tumor suppressor protein association domains found in other family members, and contains a modular suppression domain that functions in the inhibition of transcription. It interacts in a complex with chromatin modifying factors. There are pseudogenes for this gene on chromosomes 22 and X. Alternative splicing results in multiple transcript variants. [provided by RefSeq, May 2013] (NCBI Entrez Gene Database, 1876)

Link: http://www.ncbi.nlm.nih.gov/gene/1876
Set type: transcription factor
Association: target gene-transcription factor associations predicted using known transcription factor binding site motifs
Measurement: association by computational motif search

Genes (1350):
NOXA1, RASGRP2, SOCS3, STUB1, POMT2, NKD1, AGAP3, PLEKHG6, WDFY2, TNFAIP3, MEGF11, ANKRD13D, TPM2, VKORC1, RIPPLY3, DTX1, ISCA1, EGR3, LSM14A, CACNB2, ANKH, MAPDA, EPB41L4A, ARHGEF10L, NADK,
FKBP7, EPN1, PPARG, FMO5, PHF2, RCAN1, CISH, DBI, RAF1, GALNT9, HIPK2, PPM1M, SAP30L, WDR26, EPPK1, TPBG, TRIM13, RGS20, EXTL3, RHOQ, DBN1, GPRC5C, SLC1A2, AQP7, SIGIRR,
FGGY, PLEC, PTPRN, SRPK2, UBL4A, HYAL1, MYCBPAP, NID2, WDTC1, FADS6, TSSK3, TRAPPC6A, PPFIA1, PIGZ, ZIC2, FHOD1, RASSF5, NUP50, TMEM43, COA8, OBSCN, KDELR1, SRC, ELOB, WHRN,
CHTF18, SIAH1, GRTP1, DMXL1, COMMD3, MLLT6, SUPT4H1, ENKD1, ZNF790, PIERCE1, FAM53A, THBD, ABHD12B, RFC2, FZD10, CDK3, CTCFL, NEFM, SYT5, PPM1A, ANKRD16, AGPAT3, ERLIN2, MAN1C1, CRLS1,
USH1G, KLHL17, KRTAP10-2, ATP2B2, HCST, PCDH10, NFIC, SNCAIP, WNT4, AQP5, RAB11FIP3, MACROD1, RASD2, ST6GALNAC6, NAB2, MYO9B, ITGB1BP1, KCNAB2, GBX2, POLR2H, CYB561, UGCG, ARPC2, GRIK5, CLDN15,
STT3A, RPS6KA6, ANKRD36B, NRBP2, URI1, RNF216, MOAP1, EYA4, GRM8, MFN2, POPDC1, ZNF574, KLF12, LSS, ZNF710, SLAIN1, ENC1, EFNB2, ZFTRAF1, CGB1, FLJ22184, TSEN34, RSPH6A, ATR, TGIF1,
FBXW7, ALG11, SMG6, TEKTIP1, HSD17B14, ROBO2, NPAS1, HMOX2, NR4A1, TBKBP1, RRM2, VPS35, ALDH1A3, INCA1, PTPRM, NDST3, MBOAT2, SLC16A3, TCF19, GPX4, EFS, SHISAL2A, ZNF436, SMAD3, UBTD2,
NUDT1, ZYX, COMMD3-BMI1, FRAT2, SLC39A6, ASPSCR1, RAVER1, WRAP73, FBXL13, TBC1D16, PUS3, CERS1, CYS1, RAB3IP, SPIB, CRLF1, KCNG1, CCNA1, MYOCD, HSPA5, UHRF2, COPS3, KCNIP1, ABCB8, TIAM1,
RUBCN, KLHL29, ZNF514, HSPG2, FOXA1, UBTF, TTLL12, UPF2, H6PD, PLLP, GABRG2, CHMP1A, TIAL1, TMEM120B, IRF2BP2, PLCE1, BCAP29, NRP1, STRA13, PCGF6, MTG2, ALDH4A1, GEMIN4, PLCXD2, TXNDC17,
AFAP1L2, PRXL2B, NEURL1, RAC3, ELP2, FOXE1, CCNE2, TRIM71, CCAR1, SUN2, PBX4, SLC4A4, AKR7A2, NTNG1, LCNL1, HMGB2, EML2, DISP2, TMEM59L, DYNLL2, PMEL, PDE4C, LINGO1, BOLA2, FBXO39,
RTP4, BOC, IHO1, EIF4E1B, YIF1A, ZCCHC14, APBB2, GFUS, EBF3, SHANK1, SOX8, DFFB, MTFR1L, GPRC5B, ZRANB1, FOXH1, OGFOD1, GPBP1L1, PTK7, DNER, LOC401052, GDF1, PNMT, AVL9, ZNF845,
ATXN7L3, EIF5A, PLPPR3, PFKFB3, MPST, TAB2, CEBPB, SIK1, KCNC4, SIRT5, RNF4, SURF4, TRIM25, NFATC1, TLE3, CKAP4, ESR1, GABRB3, SVIL, SERPING1, PITX3, COL6A2, KLF16, F8, OTUD4,
MEGF8, POLE, TSR1, UPF3A, KLF3, LIMS1, TCERG1, FLT1, LOC728392, ANKRD24, BRD9, SERHL2, DIPK1B, PPP1R3B, ATP2A3, LRRC20, MYO10, TAS1R1, MYC, DYRK1A, TFCP2L1, EFHD1, WDR82, PLXNB3, FOS,
CYREN, PDGFA, ARHGDIG, SLC6A8, CCDC47, TENT4A, SPTBN4, BLOC1S6, ARVCF, SUSD4, DNAJB5, LSM5, KLHDC10, RNH1, OTX1, GPS1, FBF1, P2RX4, LSP1, ITPR2, ZNF524, CITED1, SLFN5, SEMA3F, BAIAP2,
RIPK2, TERT, BRD1, ZFP36L1, DNLZ, ABCD1, AGBL1, MAPK9, ARFRP1, ZNF185, PLEKHG4, PMEPA1, LRRC56, PDCD1, SLC18A3, YAP1, IMPA2, SMOC2, PRKAG1, CPNE7, PLEKHA7, RPUSD1, SYPL1, ARF5, DNASE1L2,
WIZ, CLCN2, FBXL14, ZBTB7A, TRIP6, GATD3, RRP1B, LIMCH1, CDC14A, FOXA2, ABCG4, ABCG1, CGB3, ADGRG3, GRIN2C, EBNA1BP2, RPA1, PGAP6, GDF11, CISD1, PTPRT, SKIL, KIAA1614, AK5, RAB23,
APRT, HDAC3, UCKL1, ANKRD30B, HELZ, SPRED1, FARP1, ZC3H7A, LTBP3, GPC1, ZNF236, BEX3, URB2, ATP6AP2, SDCCAG8, SAMD11, SRSF6, CBS, PARP9, RARRES1, SMC2, LRRC8D, AMH, NKX6-3, PRKD2,
PCDH11X, SYNGR4, NDUFAF3, RUNX2, DUSP6, RO60, GET4, RGS19, NISCH, RHOG, FAM20C, C9orf78, RDM1, CELSR2, FKBP2, PABPC1L2B, BDNF, PPP1R12C, GEN1, ALOX12, HES4, TAF7L, PER3, GNAO1, REST,
TCF3, EFEMP2, BOLA2B, LYST, GABRG1, SH2D4B, MRPL14, HK1, BLVRB, PACSIN3, BCAT2, SNAI1, CLK3, SPPL2B, ZDHHC17, NFATC4, BRF1, HES1, CD79B, CLCNKB, CNR1, KIF13B, LMO4, CACNA1G, PDE8A,
NSD1, EPB41L2, TSC1, ATXN10, INSYN2A, FANCB, KLHL22, RAP1GAP, DES, RGPD8, FRMPD1, SSBP3, GPR39, BAIAP3, ZNF511, PRMT1, CDSN, MROH8, HSD11B2, NAPEPLD, SLC35C1, PTMA, WRAP53, SIRPA, SLC25A11,
ZZZ3, TIGD1, KLF6, SOX7, FECH, KIF17, IGFALS, ABR, UBN1, SLX4, RAB11FIP2, CEP43, EP300, RETREG3, OTUD1, BEND3, CAMK2N1, WEE1, PLA2G12A, STKLD1, MOGAT3, HDAC1, RGS9BP, PGLYRP1, NFE2L2,
ARL4C, GAD1, NR2F6, EVI5L, SLC39A4, ALDH1A2, LRRC38, AGAP1, ZNF853, PPARGC1B, INPP5F, RHPN2, SCN5A, SOS2, GSE1, CDKN1C, CARNS1, LIPG, RGPD5, USP34, LIMD2, TSPAN4, GPN3, FAM167A, TNPO2,
AUP1, SF3A2, SPACA9, EML6, ZRANB3, TOM1, ORC6, NUBP2, BRME1, EXT2, PLPPR2, ZNF25, LOC286238, ING1, RNF113A, SMAD7, NPHP4, LRRC32, CT62, BATF3, SAMM50, SLC4A11, DDIT4, SCO2, SYNGR2,
PWWP2B, PNISR, SLC5A5, SMAD1, ZNF580, GALNT6, FAM76A, ZNF787, KCNN2, DCAF5, HTATIP2, RIPOR1, BCL2L11, PYCR1, VCL, GPR137, PPFIA3, MIEF2, TOX2, ARRDC2, ZNF646, KDM2A, AGPAT1, MROH7, TYMP,
ZNF576, ITPKA, RNF126, PRODH2, ACTG1, EIF4G3, C11orf68, ZNF664, MSX1, DRAP1, ORAI2, HSPA12A, LETM2, KCNQ4, SLC35A4, UNKL, DNAAF1, UBALD1, ACVR1, PRR5, ADCY8, TNK2, CDKL1, SPHK1, PPP3CC,
SURF6, EFNA4, PRICKLE1, UBE2Q1, CABP2, BANF1, FZR1, MYH14, LRFN3, OARD1, C16orf86, PRPF40A, BCAP31, NOTUM, IER5L, SPINDOC, CEP68, CARD10, DNAJC14, TMEM69, DVL1, ANKRD12, B4GALNT4, CPSF3, AADAT,
ADNP, GRHL1, JUN, ABTB1, H2AC11, UNC13D, RAP2B, MUC17, NRK, FOSB, ZNF160, SFMBT2, SCAMP4, PIBF1, SAMD4A, ZC3H12A, ALDOA, TICAM1, NETO2, SLC13A5, BAD, C1GALT1C1, RGS10, HPCA, ENDOD1,
TRABD, ANKZF1, FIMP1, CMTM5, CRYZL1, LTB4R, CMIP, FLOT1, USP3, ANG, PIGX, PTPRS, SYNCRIP, PDE5A, DPEP3, CCDC88C, GALE, SYCE1, DLX4, ZGLP1, TMEM200B, NSUN2, TMEM37, APLP2, ACTMAP,
CHRM1, BANP, YPEL1, SPRN, CSAD, TRPC1, HHEX, GLYR1, ARRDC1-AS1, ELN, DPYSL2, FAM89A, DLL1, PRR11, SLC43A1, ORM2, CASTOR3P, AUTS2, CTBP2, ANXA5, SLC66A3, ISCU, OGFRL1, BRD3, LPIN2,
ZFP82, NOX5, TMEM256, ZNF783, CDC42BPB, KIN, KHSRP, IDE, TRAM2, WT1, PASK, KMT2C, PASD1, ACAP3, THAP3, GRB2, COPG2, FOXO3, FASN, RFNG, ARHGEF10, TLNRD1, KLHL21, GINS4, WDR86,
S1PR5, NAV2, ZMYM4, IL17RC, FOSL2, SOBP, PEX5, SKIDA1, STIM1, KIF1C, AP4M1, KCNJ11, GAL, FTMT, ATP5MF, MCRIP2, PTGER1, CCDC57, LRSAM1, LSM14B, ARF1, ZNF565, TBPL1, LCN12, ADAMTS1,
SURF1, ATP2B4, IGF2BP1, LYSMD3, POGLUT3, RARA, DOT1L, HOXC8, CCDC92, MMP17, RETREG2, PBX3, MAK16, ZFYVE9, ZNF674, PLEKHG5, TMEM91, PCOLCE, ZFAT, PQBP1, PPP4R2, REEP1, NIPSNAP2, DCAF12L2, CFAP97D1,
IDH3G, TIMP2, HNRNPF, ABHD14B, SYNGR1, SFMBT1, MCM7, DIPK2A, CCDC40, WNT2B, PDE10A, SLC9A5, HPS4, RUNX3, TMEM150C, NMRAL1, RBM24, JADE2, CIAO1, BTG4, POLR2L, PDLIM7, SMC6, CFAP46, PRKAR1A,
TCF7, CCSER1, ZNF543, CTAG2, MIER1, NYAP1, SLC4A2, PDE4A, CDH11, ZBTB21, MCRS1, SIX2, SLC25A22, HSF1, DDR1, TARBP2, ASPHD2, CHRNA4, ZNF821, JUNB, TMEM54, PTMS, CACNA1D, NRIP3, ZNF155,
STAG3, HRAS, RUMY2, PLD5, FOXO4, PAX2, NR1D2, CACNA1B, DACT2, PRR7, RABGAP1L, FABP3, CCDC9, SLC66A1, COL18A1, NDUFAF8, TEDC1, TSC2, SEMA6D, ELAC1, CACFD1, FBN3, CRHR2, LPCAT1, VENTX,
LCOR, MICA, ZFP41, CFB, PALD1, CBX4, LRP2, CORO2B, SOWAHD, ALKAL2, MYOM2, ECE1, BAG5, BCL7A, SETBP1, CASK, IRX2-DT, CDHR5, C1QTNF12, HEY2, SEC23B, HEBP1, MYO6, LDLRAD4, SNRPD3,
ARRDC1, STEAP3, CIC, PFN2, SMARCD3, PDZD4, ATP8B1, INSM1, AHCTF1, SRD5A1, PACS1, PAX7, PPDPF, CRELD2, VPS9D1, KCNA5, GAREM2, ENTPD2, ROM1, PLXND1, ARHGAP23, HIVEP1, FHOD3, CASKIN1, IFT25,
LGALS7B, TM2D2, SUV39H1, ECEL1, GMIP, SDF2L1, NR3C1, GABRB2, DIP2C, CES3, ADM2, KEAP1, SLC66A2, SLC2A4RG, PRSS21, H2BC26, SELENOI, ADRM1, P3H4, ADD1, MMD2, SFXN1, HMGA1, RPS21, POGLUT2,
SQSTM1, RCOR2, SLC44A4, GP1BB, CACTIN, ATP5ME, LCN10, PPP1R7, STK40, MGME1, C2orf76, FGFR2, KLF10, MSL1, TMEM250, CCND1, FAM222A, ERBB4, DUSP3, HSPB9, MORC3, NBPF4, CEBPD, EEF1A2, RUNX1,
ARHGEF7, C6orf47, H3-3A, NFIB, GPATCH8, ANKRD36, PTGR3, SANBR, RAVER2, CAMK1D, ATP5MF-PTCD1, BICDL2, SHC1, SCNN1D, LENG9, GGTLC1, CIDEB, FZD8, GATA2, CPEB3, GAD2, DELE1, CDYL, RRAS, UBE2V2,
CAMKK2, SATB2, EHMT2, MAX, KAT6B, AMPD3, PRKAG2, EMILIN2, INSIG1, CACNA1H, TVP23A, SLC19A1, NALF1, ADRB1, IRS2, FST, RPL26, BICDL1, IKBKB, DUSP4, KCNK10, SPATS1, RNF166, ATP6V1A, GPRIN1,
GABBR2, TMEM225, UBQLN4, POFUT1, SPEG, JOSD2, TGFB1I1, NAA20, ZBTB25, UBE2J2, RUSC1-AS1, TNIP2, GATA4, EPHB2, KCTD1, MUC1, SYNC, STMN1, PDXK, APH1B, SYT2, PRKCE, WNT9A, DSTN, ANK1,
FHL1, GRIN2A, CPSF4, CHST15, MEAK7, FAM78A, CEP95, YAF2, QRICH1, RPL26L1, PLPP2, CUX1, HNRNPR, VAV2, TBC1D5, PFN1, USP42, ENKUR, CREBBP, ROBO1, ZNF74, C1QTNF9, CDKN2AIP, ELAVL3, CIBAR1,
JARID2, ATP5PB, TCERG1L, MMP25, CCDC85C, PPP5C, HIP1, TIRAP, PSD2, HSPA12B, TLCD4-RWDD3, CHD6, SUMO3, SLC12A2, TLK2, LHB, GPR146, DNMT3A, CLCN7, MNX1, EFHD2, PLCG1, RNF170, IQSEC2, HMX1,
ATP5PD, CCDC154, SLC25A10, CACHD1, RPL8, PHYHIPL, TANC1, LOX, RAB32, IRX1, ADCY3, SMYD4, PLXNA4, PHF10, CABLES2, DRAM2, LTBP4, LRRC42, KREMEN1, SERP2, ANKRD17, CTAG1B, ST6GALNAC4, KAT2A, LARGE1,
LAMC1, SAMD5, JDP2, CLK4, TUBB2B, RFX3, PDE6B, PUSL1, LYSMD2, OPTN, COL9A3, NF1, GRAMD4, KNOP1, ZMIZ1, MAFK, CROT, KIRREL2, PNPLA6, MSL2, BCAS2, PCYT2, POU3F1, B4GALT2, NOC2L,
EBF2, RWDD3, TMEM185A, TNNI3, ANKRD52, NOL4, PGAM1, EEF1D, TPPP, ADGRA1, SCARB1, PRICKLE4, CSPG5, VPS26B, IKZF1, TRERF1, IRX2, PGPEP1L, NPTX1, ADGRG1, LHX4, CDC42EP2, KLF13, PRIMPOL, CENPH,
SLC27A1, PTCH1, PLPPR5, RTKN, ATG16L2, MRPL55, AFMID, TRPT1, HERC3, NOS1AP, POFUT2, ZNF664-RFLNA, LETM1, TMEM268, CDK5, TMEM151A, CEP55, ORAI3, SHISA2, ANOS1, CDYL2, PDGFB, OSBPL6, TLX3, ADAM19,
TMED3, COL4A3, BCL11A, ARRB2, MBOAT7, EZH2, POLDIP2, NT5DC2, CD47, DPYSL3, DLST, MED29, CCNK, INPPL1, FUT1, IRX4, EVA1C, SLC1A1, PRKAR2B, CTAG1A, EPHA6, UBXN2A, TH, CPT1A, LDB1,
VMA12, SLC46A2, PNKD, BCL9L, LCORL, SREK1, C19orf12, MAP3K11, RALY, CIMIP6, RASL10A, B4GALT7, ZNF141, NDRG4, KCNJ10, SPDYA, XRCC3, ARHGAP21, RHBDL1, MDK, ENTPD8, GALNT10, ZMYND19, MRPL47, HOMER2,
NIPBL, FGFRL1, ABHD3, HEY1, SETD3, SPSB3, ST6GAL2, GPR153, NPR3, SBK1, CITED2, DPF1, MEIS2, GPX2, SSH3, COBL, H3-3B, OTOP2, PIK3R5, STARD9, CUL4A, IGF2, FXYD7, PACS2, UCK1,
CDAN1, PRSS27, AJUBA, ZDHHC11, RAB11FIP5, HR, EXD3, BCAR1, FAM120C, GAMT, SPIRE2, GPSM1, NEURL4, KHNYN, GMPPB, KNDC1, LRRFIP1, VEGFA, PHRF1, MRI1, CNPPD1, ACP5, ZNF333, SCAF1, PAFAH1B1,
USP24, GJA3, PID1, ZNF362, CPLX1, SRRT, NCAPD3, LY86, KARS1, KCND3, NTNG2, ZNF48, PRKAR1B, CD8A, GCH1, PARD3, MKI67, NR2F2, RPL10A, C18ORF21, ADGRG6, MXD4, SAFB, HES6, UGGT2,
ARFIP1, DIDO1, TACC2, DGKE, SERTAD3, SYMPK, SKA3, ZNF276, CA10, MNT, AIDA, CHCHD4, C17orf107, AGBL5, SFT2D2, TP73, TNNC1, ZNHIT2, NKX6-2, ACSF2, GATA6, RAB35, SHLD2, FSTL3, SPSB4
